Organism: Schizosaccharomyces pombe
Source: Gene Ontology annotations
Aspect: molecular function
Evidence codes: IEA electronic annotation; ISS sequence or structural similarity

Genes annotated directly (2):
- dph1 (diphthamide biosynthesis protein Dph1): contributes to, ISS | enables, IEA; ISS
- dph2 (diphthamide biosynthesis protein): contributes to, ISS | enables, IEA

GO term: 2-(3-amino-3-carboxypropyl)histidine synthase activity
Catalysis of the reaction S-adenosyl-L-methionine + L-histidine-[translation elongation factor 2] = S-methyl-5-thioadenosine + 2-[(3S)-3-amino-3-carboxypropyl]-L-histidine-[translation elongation factor 2].
Identifier: GO:0090560
Parent terms: is a transferase activity, transferring alkyl or aryl (other than methyl) groups
